Barbituric acid derivative
Homo sapiens, Harmonizome dataset DrugBank Drug Targets

Link: http://www.drugbank.ca/drugs/DB01496
Set type: drug
Association: protein-drug associations by manual literature curation
Measurement: association by literature curation

Genes (10):
CHRNA4 CHRNA7 GABRA1 GABRA2 GABRA3 GABRA4 GABRA5 GABRA6 GRIA2 GRIK2
